Organism: Homo sapiens
Source: Harmonizome dataset GeneSigDB Published Gene Signatures
Set type: PubMedID
Association: gene-PubMedID associations by PubMedID of publication reporting gene signature
Measurement: association by data aggregation

Genes (30):
ADD3, ADIRF, AKR1C3, ARL6IP5, CAT, CTSH, DDIT4, DEPP1, DHRS3, DKK1, GPM6B, IGFBP6, IL15, ITGB6, ITM2A, ITPR1, KRT15, LOXL2, MAF, MLLT11, PLAT, PLOD2, PNRC1, S100A9, SCD,
SMAD5, SPARC, TM4SF1, TSC22D3, VAMP8

Set: 17178900-Table1a
Study: PMID:17178900
Link: http://genesigdb.org/genesigdb/signaturedetail.jsp?signatureId=17178900-Table1a
